Phenotype: abdominal 3 segment border muscle cell
Species: Drosophila melanogaster
Database: FlyBase phenotype annotations (phenotypic class, or the anatomical structure affected)
Description: Any muscle cell (FBbt:00005074) that is part of some abdominal 3 segment border muscle (FBbt:00058575).
Identifier: FBbt:00000761
Synonyms: A3 SBM cell
Parent terms: is a A1-7 segment border muscle cell; is a abdominal 3 lateral transverse muscle cell; part of abdominal 3 segment border muscle

Genes whose perturbation gives this phenotype (5):
- if (inflated): if<B4> PMID:8026331
- insc (inscuteable): insc<3> PMID:9347916
- mys (myospheroid): mys<11> PMID:8026331
- numb (numb): numb<1> PMID:9428422
- Tig (Tiggrin): Tig<x> PMID:9521906
